Gene set: TCA Cycle(Homo sapiens)
Species: Homo sapiens
Database: Harmonizome dataset WikiPathways Pathways 2014
Link: http://www.wikipathways.org/instance/WP78_r70014
Set type: pathway

Genes (17):
- ACO2 (aconitase 2)
- CS (citrate synthase)
- DLD (dihydrolipoamide dehydrogenase)
- DLST (dihydrolipoamide S-succinyltransferase)
- FH (fumarate hydratase)
- IDH2 (isocitrate dehydrogenase (NADP(+)) 2)
- IDH3A (isocitrate dehydrogenase (NAD(+)) 3 catalytic subunit alpha)
- IDH3B (isocitrate dehydrogenase (NAD(+)) 3 non-catalytic subunit beta)
- IDH3G (isocitrate dehydrogenase (NAD(+)) 3 non-catalytic subunit gamma)
- MDH2 (malate dehydrogenase 2)
- OGDH (oxoglutarate dehydrogenase)
- SDHA (succinate dehydrogenase complex flavoprotein subunit A)
- SDHB (succinate dehydrogenase complex iron sulfur subunit B)
- SDHC (succinate dehydrogenase complex subunit C)
- SDHD (succinate dehydrogenase complex subunit D)
- SUCLG1 (succinate-CoA ligase GDP/ADP-forming subunit alpha)
- SUCLG2 (succinate-CoA ligase GDP-forming subunit beta)
